Disease: High Myopia
Species: Homo sapiens
Database: Rat Genome Database disease ontology annotations
Description: This is a severe form of myopia in which the eyeball stretches and becomes too long. This can lead to holes or tears in the retina and further complications.
Identifier: DOID:9002189
Synonyms: severe myopia
Parent terms: is a myopia
Child terms with annotated genes: high myopia-sensorineural deafness syndrome (1); High Myopia with Cataract and Vitreoretinal Degeneration (1)
Evidence codes: IAGP association of genotype and phenotype

Genes annotated directly (45):
- ALOXE3 (arachidonate epidermal lipoxygenase 3): IAGP from ClinVar PMID:16116617
- BAP1 (BRCA1 associated deubiquitinase 1): IAGP from ClinVar PMID:25741868
- BBS12 (Bardet-Biedl syndrome 12): IAGP from ClinVar PMID:17160889
- BCKDK (branched chain keto acid dehydrogenase kinase): IAGP from ClinVar PMID:25741868
- BPTF (bromodomain PHD finger transcription factor): IAGP from ClinVar PMID:28942966
- CACNA1F (calcium voltage-gated channel subunit alpha1 F): IAGP from ClinVar PMID:10900517
- COL1A1 (collagen type I alpha 1 chain): susceptibility, IAGP PMID:17557158
- COL2A1 (collagen type II alpha 1 chain): IAGP from ClinVar PMID:15895462; IAGP from ClinVar PMID:20179744; IAGP from ClinVar PMID:25741868 | severity, IAGP PMID:19387081
- CREBBP (CREB binding lysine acetyltransferase): IAGP from ClinVar PMID:25741868
- CTNNA1 (catenin alpha 1): IAGP from ClinVar PMID:25741868
- EFEMP1 (EGF-like fibulin extracellular matrix protein 1): IAGP from ClinVar PMID:25741868
- EML6 (EMAP like 6): IAGP from ClinVar PMID:33729517
- FBN1 (fibrillin 1): IAGP from ClinVar PMID:10533071; IAGP from ClinVar PMID:17657824; IAGP from ClinVar PMID:21542060; 1 more
- FBN2 (fibrillin 2): IAGP from ClinVar PMID:28492532
- FOXG1 (forkhead box G1): IAGP from ClinVar PMID:28492532
- GPR179 (G protein-coupled receptor 179): IAGP from ClinVar PMID:22325361
- HUWE1 (HECT, UBA and WWE domain containing E3 ubiquitin protein ligase 1): IAGP from ClinVar PMID:25741868
- ITGA2 (integrin subunit alpha 2): IAGP from ClinVar PMID:25741868
- KMT2E (lysine methyltransferase 2E (inactive)): IAGP from ClinVar PMID:25741868
- LAMA1 (laminin subunit alpha 1): IAGP from ClinVar PMID:25741868
- LAMA5 (laminin subunit alpha 5): IAGP from ClinVar PMID:28492532
- LOXL3 (lysyl oxidase like 3): IAGP from ClinVar PMID:25741868
- LRP2 (LDL receptor related protein 2): IAGP from ClinVar PMID:17632512
- LRP6 (LDL receptor related protein 6): IAGP from ClinVar PMID:25741868
- MYO7A (myosin VIIA): IAGP from ClinVar PMID:25741868
- NFKB1 (nuclear factor kappa B subunit 1): IAGP from ClinVar PMID:28492532
- NLGN4X (neuroligin 4 X-linked): IAGP from ClinVar PMID:18093521
- P3H2 (prolyl 3-hydroxylase 2): IAGP from ClinVar PMID:24172257
- PAK3 (p21 (RAC1) activated kinase 3): IAGP from ClinVar PMID:25741868
- PAX6 (paired box 6): susceptibility, IAGP PMID:19124844; IAGP PMID:21589860; IAGP PMID:23213273
- PDE6B (phosphodiesterase 6B): IAGP from ClinVar PMID:28492532
- PIGT (phosphatidylinositol glycan anchor biosynthesis class T): IAGP from ClinVar PMID:28492532
- PKD1 (polycystin 1, transient receptor potential channel interacting): IAGP from ClinVar PMID:25741868
- POC5 (POC5 centriolar protein): IAGP from ClinVar PMID:25642776
- POLR3B (RNA polymerase III subunit B): IAGP from ClinVar PMID:22036171; IAGP from ClinVar PMID:22036172
- PYGM (glycogen phosphorylase, muscle associated): IAGP from ClinVar PMID:25741868
- RASGRF1 (Ras protein specific guanine nucleotide releasing factor 1): IAGP PMID:24150758
- RBP3 (retinol binding protein 3): IAGP from ClinVar PMID:25741868
- SLC22A5 (solute carrier family 22 member 5): IAGP from ClinVar PMID:18673259
- SLC6A19 (solute carrier family 6 member 19): IAGP from ClinVar PMID:15286788
- SYT1 (synaptotagmin 1): IAGP from ClinVar PMID:25741868
- TCF4 (transcription factor 4): IAGP from ClinVar PMID:16199547
- TGFB3 (transforming growth factor beta 3): IAGP from ClinVar PMID:25741868
- TMPO (thymopoietin): IAGP from ClinVar PMID:28492532
- TRIP12 (thyroid hormone receptor interactor 12): IAGP from ClinVar PMID:20676075

Genes annotated directly: IAGP from ClinVar (53):
ABCA1, ABLIM2, AEBP1, ALDH1L1, ANAPC1, ANKMY2, ASPM, ATAT1, CD109, CFHR2, CIAO3, CYP1B1, DUT, EGFLAM, ELAVL4, EPHA8, FHIP1A, FLII, FUCA2, GNA14, GRB7, HMX2, HSD17B14, IL36B, INA,
KRTAP9-2, LGMN, LIMK1, LRP1B, MCL1, NEIL2, NRCAM, PAXBP1, PGAP1, PGS1, PRKAA2, PRPF38B, PTPRZ1, RABEPK, RALGAPB, RPL4, SEMA3C, SIPA1L2, SLC25A25, SLC28A1, SLC35E2B, SNTG2, ST14, STAC2, ZC3H13,
ZNF446, ZNF536, ZNF692

Shown not to apply (1):
- COL1A1 : no association, IAGP PMID:18836165

Further genes annotated to more specific terms (1):
- SLITRK6 (SLIT and NTRK like family member 6)
